Organism: Homo sapiens
Source: GeneSigDB
Tissue: Uterine
Study organism: Human
Platform: Custom Oligo Array
Source paper: PMID 18406887, Table71

Genes (14):
- AGO2 (argonaute RISC catalytic component 2)
- AP1S2 (adaptor related protein complex 1 subunit sigma 2)
- CDIP1 (cell death inducing p53 target 1)
- CLDN11 (claudin 11)
- DIAPH2 (diaphanous related formin 2)
- ETNK1 (ethanolamine kinase 1)
- GATAD2B (GATA zinc finger domain containing 2B)
- MLST8 (MTOR associated protein MLST8)
- MRPL20 (mitochondrial ribosomal protein L20)
- NBR2 (neighbor of BRCA1 lncRNA 2)
- PAK6 (p21 (RAC1) activated kinase 6)
- RABEP1 (rabaptin, RAB GTPase binding effector protein 1)
- RRP7A (ribosomal RNA processing 7 homolog A)
- SH2B1 (SH2B adaptor protein 1)

Signature: Uterine_Klopp07_16genes
Table 7. Genes from pretreatment samples with significantly higher expression in patients who developed recurrent disease compared with those with no evidence of disease (NED)* * Genes were identified with a false discovery rate of 5%.
